Organism: Rattus norvegicus
Source: Gene Ontology annotations
Aspect: molecular function
Evidence codes: IBA biological aspect of ancestor; IDA direct assay; IEA electronic annotation; ISO sequence orthology; ISS sequence or structural similarity; NAS non-traceable author statement; TAS traceable author statement

Genes annotated directly (9):
- Uxt (ubiquitously-expressed, prefoldin-like chaperone): enables, IEA; ISS; IBA; ISO
- Btg2 (BTG anti-proliferation factor 2): enables, IDA PMID:20020054
- Tle4: enables, NAS PMID:8245004; IBA; ISO
- Ctbp1 (C-terminal binding protein 1): enables, TAS PMID:12372828; IEA; IBA; ISO
- Foxa2 (forkhead box A2): enables, IDA PMID:12642491
- Limd1 (LIM domain containing 1): enables, ISS; IBA; IEA; ISO
- Nr0b2 (nuclear receptor subfamily 0, group B, member 2): enables, ISS; IBA; IEA; ISO
- Cebpg (CCAAT/enhancer binding protein gamma): enables, ISO; ISS PMID:7501458
- Ajuba (ajuba LIM protein): enables, ISS; IBA; IEA; ISO

Genes annotated directly: enables, IEA; ISO (44):
Ark2n Atf7ip Bend6 Brd7 Cbfa2t2 Chd4 Ddx54 Drap1 Elane Eomes Ezh1 Ezh2 Flywch1 Foxh1 Gps2 Hdac1 Hdgf Hif1an Jazf1 Kdm5b Lcor Map3k10 Nipbl Noc2l Npat
Pa2g4 Phb1 Pias4 Prdm8 Prkn Riox2 Ruvbl2 Sap30 Sdr16c5 Setd5 Sirt6 Smyd1 Spen Tbx6 Tbxt Trim28 Yeats2 Zfp653 Zmynd11

Genes annotated directly: enables, ISO (62):
Ankrd1, Arid5a, Asah1, Bcl11a, Bcl3, Bcor, C1d, Ccar1, Ciita, Cited2, Cmtm2a, Cnot7, Cops2, Crebbp, Crym, Cys1, Daxx, Ddit3, Dhrs7b, Dnmt3b, Eno1, Foxp3, Gmnn, Gon4l, Hdac4,
Hdac5, Hdac7, Hdac9, Hipk2, Hmgb1, Hnrnpu, Hr, Kdm1a, Kmt5a, Lmcd1, Lmo4, Mad2l2, Mecp2, Mlip, Ncor1, Nsd1, Pbxip1, Pias2, Prdm16, Prmt5, Rbbp8, Rybp, Ski, Smad7, Snw1,
Sp100, Ssx1, Tcerg1, Tcf4, Tfap2a, Tle5, Tsg101, Uri1, Wnt4, Yaf2, Zbtb32, Znf354b

Genes annotated directly: enables, IBA; IEA; ISO (13):
- Dmap1 (DNA methyltransferase 1-associated protein 1)
- Dnajb1 (DnaJ heat shock protein family (Hsp40) member B1)
- Irf2bp2 (interferon regulatory factor 2 binding protein 2)
- Ncor2 (nuclear receptor co-repressor 2)
- Parp9 (poly (ADP-ribose) polymerase family, member 9)
- Rcor1
- Rere (arginine-glutamic acid dipeptide repeats)
- Wwtr1
- Zfp366 (zinc finger protein 366)
- Zfp451 (zinc finger protein 451)
- Zfpm1 (zinc finger protein, multitype 1)
- Zfpm2 (zinc finger protein, multitype 2)
- Zmynd8 (zinc finger, MYND-type containing 8)

Genes annotated directly: enables, IEA (4):
- Sfmbt2 (Scm-like with four mbt domains 2)
- Hsbp1l1 (heat shock factor binding protein 1-like 1)
- Sfmbt1 (Scm-like with four mbt domains 1)
- Hsbp1 (heat shock factor binding protein 1)

Genes annotated directly: enables, IEA; IBA; ISO (10):
- Cirsr
- Sin3a
- Sin3b
- Phf12 (PHD finger protein 12)
- Tbl1xr1 (TBL1X/Y related 1)
- Scai (suppressor of cancer cell invasion)
- Runx1t1 (RUNX1 partner transcriptional co-repressor 1)
- Ctbp2 (C-terminal binding protein 2)
- Cbfa2t3 (CBFA2/RUNX1 partner transcriptional co-repressor 3)
- Tbl1x (transducin (beta)-like 1 X-linked)

Genes annotated directly: enables, IBA; ISO (17):
Atn1, Casp8ap2, Eid1, Fhl2, Irf2bp1, Kctd1, Mta1, Nr0b1, Nrip1, Rcor2, Sirt1, Tle1, Tle2, Tob1, Vhl, Wtip, Yap1

Genes annotated directly: enables, IBA (17):
- Irf2bpl (interferon regulatory factor 2 binding protein-like)
- Id1 (inhibitor of DNA binding 1)
- LOC134484061 (uncharacterized LOC134484061)
- Bcorl1 (BCL6 co-repressor-like 1)
- Mideas (mitotic deacetylase associated SANT domain protein)
- Sap30l (SAP30-like)
- Trerf1 (transcriptional regulating factor 1)
- Tle6 (TLE family member 6, subcortical maternal complex member)
- Cabin1 (calcineurin binding protein 1)
- Mier2 (MIER family member 2)
- Mier1 (MIER1 transcriptional regulator)
- Id4 (inhibitor of DNA binding 4)
- Mta2 (metastasis associated 1 family, member 2)
- Parp14 (poly (ADP-ribose) polymerase family, member 14)
- Id3 (inhibitor of DNA binding 3)
- Tle7 (TLE family member 7)
- Id2 (inhibitor of DNA binding 2)

Genes annotated directly: enables, ISS; ISO (5):
- Hdac3 (histone deacetylase 3)
- Hspa1a (heat shock protein family A (Hsp70) member 1A)
- Hspa1b (heat shock protein family A (Hsp70) member 1B)
- Rbfox2 (RNA binding fox-1 homolog 2)
- Smarca4 (SWI/SNF related BAF chromatin remodeling complex subunit ATPase 4)

Genes annotated directly: enables, ISS; IBA; ISO (5):
- Cdyl (chromodomain Y-like)
- Tle3
- Mybbp1a (MYB binding protein 1a)
- N4bp2l2 (NEDD4 binding protein 2-like 2)
- Basp1 (brain abundant, membrane attached signal protein 1)

Genes annotated directly: enables, ISS; IEA; ISO (5):
Hmga2 C1qbp Med1 Trib3 Ccnd1

GO term: transcription corepressor activity
A transcription coregulator activity that represses or decreases the transcription of specific gene sets via binding to a DNA-binding transcription factor at a specific genomic locus, either on its own or as part of a complex. Corepressors often act by altering chromatin structure and modifications. For example, one class of transcription corepressors modifies chromatin structure through covalent modification of histones. A second class remodels the conformation of chromatin in an ATP-dependent fashion. A third class modulates interactions of DNA-bound DNA-binding transcription factors with other transcription coregulators.
Identifier: GO:0003714
Synonyms: transcription co-repressor activity
Parent terms: is a transcription coregulator activity
